Phenotype: embryonic arrest
Species: Caenorhabditis elegans
Database: WormBase phenotype annotations
Description: Cessation of development during any stage occurring after fertilization and until hatching compared to control.
Identifier: WBPhenotype:0000867
Parent terms: is a embryonic development variant
Child terms with annotated genes: lima bean arrest (46); late embryonic arrest (149); early elongation arrest (40); no back end (1); embryonic arrest during gastrulation (2)

Genes whose perturbation gives this phenotype (217):
- daf-2: (allele) WBPaper00059059
- acs-1: (RNAi) WBPaper00039810
- emb-11: (allele) WB:WBVar00145353
- F32H2.6: (RNAi) WBPaper00037955
- ego-4: (allele) WB:WBVar00094611
- spn-4: (RNAi) WBPaper00005160
- sex-1: (allele) WBPaper00035459
- let-725: (allele) WB:WBVar00144875
- gex-5: (RNAi) WBPaper00032251
- cdl-1: (RNAi) WBPaper00005085
- fdx-2: (RNAi) WBPaper00038292
- par-4: (allele) WB:WBVar00088023
- mtcu-2: (RNAi) WBPaper00051536
- bir-1: (RNAi) WBPaper00003470
- unc-57: (RNAi) WBPaper00005160
- dbd-5: (RNAi) WBPaper00006039
- sptl-1: (RNAi) WBPaper00031153
- din-1: (allele) WBPaper00024451
- tyms-1: (allele) WB:WBVar00087771
- prp-19: (RNAi) WBPaper00032251
- ekl-1: (RNAi) WBPaper00035270
- smn-1: (RNAi) WBPaper00003775
- dve-1: (allele) WBPaper00031084
- his-42: (RNAi) WBPaper00005085
- K10D2.5: (RNAi) WBPaper00036141
- lin-12: (RNAi) WBPaper00037618
- zyg-1: (allele) WB:WBVar00000348
- fasn-1: (allele) WB:WBVar00145377; (RNAi) WBPaper00037955
- his-11 (Histone H2B 1): (RNAi) WBPaper00005085
- cit-1.2 (Cyclin-T1.2): (RNAi) WBPaper00005411
- hmp-2: (allele) WBPaper00048594
- puf-6: (RNAi) WBPaper00029045
- disl-2: (allele) WBPaper00050727
- let-522 (uncharacterized protein): (allele) WBPaper00002829
- snr-4: (RNAi) WBPaper00005457
- alg-2: (RNAi) WBPaper00031488
- let-392: (allele) WBPaper00002829
- pid-3: (allele) WBPaper00056900; (RNAi) WBPaper00056900
- rho-1: (RNAi) WBPaper00004959
- ZK177.14: (allele) WBPaper00029006
- cdk-9: (RNAi) WBPaper00005411
- emb-19: (allele) WB:WBVar00145362
- rpt-6: (RNAi) WBPaper00032251
- let-805: (RNAi) WBPaper00003643
- mog-4: (RNAi) WBPaper00003968
- his-56: (RNAi) WBPaper00005085
- rpl-26: (RNAi) WBPaper00004540
- C06G4.6: (RNAi) WBPaper00005411
- rbx-1: (RNAi) WBPaper00032251
- taf-4: (RNAi) WBPaper00004890
- tofu-6: (allele) WBPaper00056900; (RNAi) WBPaper00056900
- cnx-1: (allele) WBPaper00026928
- Y23H5A.12: (allele) WBPaper00056900
- nfu-1: (RNAi) WBPaper00038292
- zyg-5: (allele) WB:WBVar00000358
- spt-5: (RNAi) WBPaper00005411
- lsm-3: (allele) WBPaper00047010
- rgr-1: (RNAi) WBPaper00005433
- goa-1: (allele) WBPaper00000914
- snr-3 (Sm domain-containing protein;putative small nuclear ribonucleoprotein Sm D1): (RNAi) WBPaper00005457
- frk-1: (RNAi) WBPaper00037107
- sys-1: (RNAi) WBPaper00031416
- cdt-1: (RNAi) WBPaper00005912
- mex-3: (RNAi) WBPaper00005160
- mom-1: (allele) WBPaper00002871
- acs-2: (RNAi) WBPaper00039810
- pos-1: (RNAi) WBPaper00005160; (RNAi) WBPaper00003223; (RNAi) WBPaper00053237; 1 more
- his-16: (RNAi) WBPaper00005085
- coh-3: (RNAi) WBPaper00005937
- let-657: (allele) WB:WBVar00241989
- unc-45: (allele) WBPaper00040187
- brc-2: (allele) WBPaper00031869
- emb-8 (NADPH--cytochrome P450 reductase): (allele) WB:WBVar00087774
- F56A11.14: (allele) WBPaper00005631
- phb-2 (Mitochondrial prohibitin complex protein 2): (RNAi) WBPaper00006039
- dlg-1: (RNAi) WBPaper00005969; (RNAi) WBPaper00004961; (RNAi) WBPaper00004510
- vab-23: (allele) WBPaper00035263
- mex-5: (RNAi) WBPaper00054570
- csr-1: (RNAi) WBPaper00035270
- mel-11: (allele) WBPaper00032115
- dyn-1: (RNAi) WBPaper00027659
- fln-1: (allele) WBPaper00037051
- ubc-9: (RNAi) WBPaper00027631
- mel-29: (allele) WB:WBVar00144885
- mca-3: (RNAi) WBPaper00029172
- chc-1: (RNAi) WBPaper00043929
- rba-1: (RNAi) WBPaper00003050
- par-1: (allele) WB:WBVar00000381
- let-363: (RNAi) WBPaper00006252
- puf-7: (RNAi) WBPaper00029045
- lsm-1: (allele) WBPaper00047010
- taf-9: (RNAi) WBPaper00004890
- hlh-1: (allele) WB:WBVar00051372
- cdc-25.2: (allele) WB:WBVar00145383
- mig-6: (RNAi) WBPaper00004504; (RNAi) WBPaper00033006
- ama-1: (allele) WBPaper00001019; (RNAi) WBPaper00003382; (RNAi) WBPaper00005411; 1 more
- emb-30: (allele) WBPaper00029006
- cup-5: (allele) WBPaper00005190
- vps-41: (allele) WBPaper00025094
- cel-1: (RNAi) WBPaper00005845
- mog-1: (RNAi) WBPaper00003968; (RNAi) WBPaper00032139
- lin-53: (RNAi) WBPaper00003050
- cki-1: (RNAi) WBPaper00028464
- ptc-1: (RNAi) WBPaper00004265
- nhr-67: (allele) WBPaper00039839
- glp-1: (allele) WBPaper00001007; (allele) WB:WBVar00145388; (RNAi) WBPaper00037618
- cbp-1: (RNAi) WBPaper00053285
- aph-1: (allele) WB:WBVar00275487
- let-532: (allele) WBPaper00002829
- phb-1: (RNAi) WBPaper00006039
- C15H11.11: (RNAi) WBPaper00004473
- unc-32: (RNAi) WBPaper00004842
- taf-10: (RNAi) WBPaper00004890
- efn-4: (allele) WBPaper00005631
- his-25: (RNAi) WBPaper00005085
- cyk-3: (RNAi) WBPaper00004933
- klp-3: (RNAi) WBPaper00002848
- itr-1: (allele) WBPaper00040692
- vps-16: (allele) WBPaper00025094
- alg-1: (RNAi) WBPaper00031488
- C08F8.10: (allele) WBPaper00039839
- air-1: (RNAi) WBPaper00003325
- such-1: (allele) WBPaper00029006
- nhr-40: (RNAi) WBPaper00028428
- tbx-35: (RNAi) WBPaper00027745
- apg-1: (RNAi) WBPaper00043929
- pho-1: (allele) WBPaper00024976
- rib-2: (allele) WBPaper00005733
- nxf-1: (RNAi) WBPaper00004473
- his-43: (RNAi) WBPaper00005085
- drh-3: (RNAi) WBPaper00027057; (RNAi) WBPaper00035270
- emb-20: (allele) WB:WBVar00145367
- spt-4: (RNAi) WBPaper00005411
- pxn-2: (allele) WB:WBVar00252139
- mus-101: (allele) WB:WBVar00000351; (allele) WB:WBVar00087770
- pyr-1: (RNAi) WBPaper00035924
- pop-1: (RNAi) WBPaper00003331
- ttb-1: (RNAi) WBPaper00004890
- zyg-7: (allele) WB:WBVar00000364
- ulp-2: (allele) WBPaper00048594; (RNAi) WBPaper00048594
- fhod-1: (allele) WBPaper00054435
- emb-1: (RNAi) WBPaper00036141
- emb-25: (allele) WB:WBVar00145378
- lin-9: (allele) WBPaper00004314
- rhgf-2: (allele) WBPaper00047112
- let-589: (allele) WB:WBVar00146535
- his-15: (RNAi) WBPaper00005085
- his-44: (RNAi) WBPaper00005085
- pha-4 (Defective pharyngeal development protein 4): (allele) WB:WBVar00241132
- his-12: (RNAi) WBPaper00005085
- ints-6: (RNAi) WBPaper00028418
- his-64: (RNAi) WBPaper00005085
- lev-11: (RNAi) WBPaper00004944
- zyg-10: (allele) WB:WBVar00000378
- snr-7: (RNAi) WBPaper00005457
- hda-1: (RNAi) WBPaper00003050
- nhr-25: (RNAi) WBPaper00004124
- txdc-9: (allele) WBPaper00025094
- nfs-1: (RNAi) WBPaper00038292
- hmr-1: (RNAi) WBPaper00048594
- Y39B6A.3: (RNAi) WBPaper00038292
- snr-5: (RNAi) WBPaper00005457
- alh-8 (putative methylmalonate-semialdehyde/malonate-semialdehyde dehydrogenase): (allele) WBPaper00049812
- unc-37: (RNAi) WBPaper00049689
- skp-1: (RNAi) WBPaper00045565
- emb-27: (RNAi) WBPaper00027612
- fzy-1: (allele) WBPaper00029006
- Y62E10A.6: (RNAi) WBPaper00038292
- mup-4: (allele) WB:WBVar00088890
- uaf-2 (RNA-binding protein;Splicing factor U2AF 35 kDa subunit): (RNAi) WBPaper00005457
- mup-1: (allele) WB:WBVar00144836
- him-3: (RNAi) WBPaper00003675
- zyg-3: (allele) WB:WBVar00000353
- ceh-34: (RNAi) WBPaper00033137
- let-502: (allele) WBPaper00044916; (allele) WB:WBVar00000674
- cuti-1: (allele) WBPaper00002829
- emb-12: (allele) WB:WBVar00145354
- peli-1: (RNAi) WBPaper00005160
- cdk-1: (RNAi) WBPaper00025163
- rnp-7: (RNAi) WBPaper00005457
- nhr-2: (RNAi) WBPaper00002779
- Y66D12A.16: (allele) WBPaper00029006
- unc-54: (allele) WBPaper00000914; (RNAi) WBPaper00003005
- gld-1 (Female germline-specific tumor suppressor gld-1): (RNAi) WBPaper00005966
- uaf-1: (RNAi) WBPaper00005457
- snr-1: (RNAi) WBPaper00005457
- cks-1: (RNAi) WBPaper00004803
- par-2: (allele) WB:WBVar00087992; (allele) WB:WBVar00088022
- emb-21: (allele) WB:WBVar00145369
- rpt-4: (RNAi) WBPaper00041144
- fbn-1: (allele) WBPaper00055692
- his-13: (RNAi) WBPaper00005085
- puf-5: (RNAi) WBPaper00029045
- iscu-1: (RNAi) WBPaper00038292
- cit-1.1: (RNAi) WBPaper00005411
- let-607: (allele) WBPaper00002829
- mog-5: (RNAi) WBPaper00003968
- ego-1: (RNAi) WBPaper00035270
- sptf-3: (allele) WBPaper00040151
- lag-1: (RNAi) WBPaper00037618
- sap-49: (RNAi) WBPaper00005457
- polg-1: (RNAi) WBPaper00032530
- apb-1 (AP complex subunit beta): (RNAi) WBPaper00043929
- his-9: (RNAi) WBPaper00005085
- his-46: (RNAi) WBPaper00005085
- mex-6: (RNAi) WBPaper00005160
- coh-1: (RNAi) WBPaper00005937
- snr-6: (RNAi) WBPaper00005457
- ale-1: (allele) WBPaper00002773
- mel-30: (allele) WB:WBVar00144884
- snr-2: (RNAi) WBPaper00005457
- mdf-1: (RNAi) WBPaper00003830
- mdf-2: (RNAi) WBPaper00003830
- hphd-1: (allele) WBPaper00049812
- zyg-8: (allele) WB:WBVar00000368
- linc-109: (RNAi) WBPaper00048594
- ascc-1: (RNAi) WBPaper00031153

Further genes annotated to more specific terms (167):
21ur-12336 21ur-14503 21ur-2256 21ur-2705 21ur-6217 21ur-6759 21ur-7052 21ur-9109 abtm-1 apl-1 aps-1 arx-1 arx-3 atp-2 bli-4 bub-1 C28A5.12 C28A5.t2 C36B1.14 cdc-5L ceh-43 cir-1 cpna-1 crn-1 ddb-1
deb-1 deg-1 die-1 div-1 dsh-2 egl-18 egl-19 ego-5 ekl-4 elt-1 emb-13 emb-15 emb-17 emb-18 emb-2 emb-22 emb-23 emb-24 emb-26 emb-28 emb-3 emb-31 emb-32 emb-34 emb-35
emb-4 emb-5 emb-7 emb-9 eps-8 etr-1 evl-20 F10C1.15 F31C3.6 F33D11.10 fzr-1 gapr-1 gex-2 grh-1 his-10 his-14 his-26 hlh-2 hmg-3 hnd-1 homt-1 htz-1 hut-1 ifb-1 imb-3
ints-1 ints-4 ints-8 K11D9.5 let-19 let-381 let-4 let-413 let-49 let-504 let-526 lin-26 lit-1 lsy-22 mag-1 mbk-2 mec-8 med-1 med-2 mek-2 mes-1 mfap-1 mog-7 mom-2 myo-3
nhr-60 noah-1 nuo-1 pal-1 pat-10 pat-11 pat-12 pat-2 pat-3 pat-4 pat-6 pat-9 pha-1 plrg-1 prp-17 prp-31 prp-4 psf-2 psf-3 pst-1 ptr-2 rbpl-1 rfl-1 rhr-1 rpb-3
rpb-7 rsp-3 rtfo-1 sca-1 sem-4 skr-1 skr-10 skr-7 skr-8 skr-9 smo-1 spt-16 sqv-1 sqv-2 sqv-3 sqv-4 sqv-7 sqv-8 srz-4 ssl-1 syf-1 taf-1 taf-5 teg-4 tlf-1
tln-1 ttr-6 ubc-12 unc-112 unc-120 unc-52 unc-62 unc-94 unc-97 vab-1 vab-10 vab-19 wrm-1 Y111B2A.35 Y111B2A.36 Y57G11C.t1 zen-4
